Curated Gene Ontology annotations of one organism
Evidence codes: ISS sequence or structural similarity

mitochondrial inner membrane (cellular component, GO:0005743)
- MT-CYB (Cytochrome b): located in, ISS

Organism: Nycticebus bengalensis
